phosphatidylinositol-3,5-bisphosphate binding
Bos taurus, Gene Ontology annotations

Binding to phosphatidylinositol-3,5-bisphosphate, a derivative of phosphatidylinositol in which the inositol ring is phosphorylated at the 3' and 5' positions.

Identifier: GO:0080025
Synonyms: PtdIns(3,5)P2 binding
Parent terms: is a phosphatidylinositol phosphate binding; is a phosphatidylinositol bisphosphate binding
Aspect: molecular function
Evidence codes: IBA biological aspect of ancestor; IEA electronic annotation; ISS sequence or structural similarity

Genes annotated directly (3):
- PLEKHA4 (pleckstrin homology domain containing A4): enables, IBA; IEA
- SNX3 (sorting nexin 3): enables, ISS
- STING1 (stimulator of interferon response cGAMP interactor 1): enables, IEA; ISS

Genes annotated directly: enables, IEA (15):
COMMD1, RAG2, ACAP2, PLEK2, TPCN2, WDR45B, SNX14, CLVS2, JPH2, CLVS1, MAPKAP1, PLEKHA5, WIPI2, PHLDA3, RS1
